Organism: Schizosaccharomyces pombe
Source: Gene Ontology annotations
Aspect: biological process
Evidence codes: IBA biological aspect of ancestor; IDA direct assay; IEA electronic annotation; IMP mutant phenotype

Genes annotated directly (5):
- ura1 (bifunctional carbamoyl-phosphate synthase/aspartate carbamoyltransferase Ura1): involved in, IEA
- ura2 (dihydroorotase Ura2): involved in, IEA
- ura3 (dihydroorotate dehydrogenase): involved in, IDA PMID:1409592; IEA
- ura4 (orotidine 5'-phosphate decarboxylase Ura4): involved in, IMP PMID:23555823; IEA; IBA
- ura5 (orotate phosphoribosyltransferase Ura5): involved in, IEA

GO term: 'de novo' UMP biosynthetic process
The chemical reactions and pathways resulting in the formation of UMP, uridine monophosphate, starting with the synthesis of (S)-dihydroorotate from bicarbonate; UMP biosynthesis may either occur via reduction by quinone, NAD+ or oxygen.
Identifier: GO:0044205
Synonyms: 'de novo' UMP biosynthesis
Parent terms: is a UMP biosynthetic process
